Organism: Canis lupus familiaris
Source: Gene Ontology annotations
Aspect: biological process
Evidence codes: IEA electronic annotation

Genes annotated directly (2):
- NACC2 (NACC family member 2): involved in, IEA
- RPS3 (ribosomal protein S3): involved in, IEA

GO term: positive regulation of intrinsic apoptotic signaling pathway in response to DNA damage
Any process that activates or increases the frequency, rate or extent of intrinsic apoptotic signaling pathway in response to DNA damage.
Identifier: GO:1902231
Synonyms: up regulation of intrinsic apoptotic signaling pathway in response to DNA damage; up-regulation of intrinsic apoptotic signaling pathway in response to DNA damage; upregulation of intrinsic apoptotic signaling pathway in response to DNA damage
Parent terms: is a regulation of intrinsic apoptotic signaling pathway in response to DNA damage; is a positive regulation of intrinsic apoptotic signaling pathway
Regulates: positively regulates intrinsic apoptotic signaling pathway in response to DNA damage
